sterol metabolic process
Rattus norvegicus, Gene Ontology annotations

The chemical reactions and pathways involving sterols, steroids with one or more hydroxyl groups and a hydrocarbon side-chain in the molecule.

Identifier: GO:0016125
Synonyms: sterol metabolism
Parent terms: is a steroid metabolic process
Child terms with annotated genes: cholesterol metabolic process (102); sterol biosynthetic process (34); sterol catabolic process (8); zymosterol metabolic process (17)
Aspect: biological process
Evidence codes: IBA biological aspect of ancestor; IDA direct assay; IEA electronic annotation; IMP mutant phenotype; ISO sequence orthology; TAS traceable author statement

Genes annotated directly (7):
- Mvk (mevalonate kinase): involved in, TAS PMID:11877411; IEA
- Lipa (lipase A, lysosomal acid type): acts upstream of or within, ISO | involved in, IDA PMID:10419291; IBA
- Lss (lanosterol synthase): involved in, IMP PMID:16440058
- Npc2 (NPC intracellular cholesterol transporter 2): acts upstream of or within, ISO
- Aadac (arylacetamide deacetylase): involved in, ISO
- Dhcr24 (24-dehydrocholesterol reductase): acts upstream of or within, ISO
- Npc1 (NPC intracellular cholesterol transporter 1): acts upstream of or within, ISO

Genes annotated directly: involved in, IEA (5):
- Ebp (EBP, cholestenol delta-isomerase)
- Sqle (squalene epoxidase)
- Arv1 (ARV1 fatty acid homeostasis modulator)
- Ebpl (EBP like)
- Cyp39a1 (cytochrome P450, family 39, subfamily a, polypeptide 1)

Genes annotated directly: involved in, IBA (9):
- Lipj (lipase family member J)
- Lipo1 (lipase, member O1)
- Ugt1a1 (UDP glucuronosyltransferase family 1 member A1)
- Ugt1a2 (UDP glucuronosyltransferase 1 family, polypeptide A2)
- Ugt1a3 (UDP glycosyltransferase 1 family, polypeptide A3)
- Ugt1a5 (UDP glucuronosyltransferase family 1 member A5)
- Ugt1a6a (UDP glucuronosyltransferase family 1 member A6a)
- Ugt1a7c (UDP glucuronosyltransferase 1 family, polypeptide A7C)
- Ugt1a8 (UDP glucuronosyltransferase family 1 member A8)

Further genes annotated to more specific terms (94):
- AABR07021955.1
- Abca1 (ATP binding cassette subfamily A member 1)
- Abca5 (ATP binding cassette subfamily A member 5)
- Abcg1 (ATP binding cassette subfamily G member 1)
- Acat2 (acetyl-CoA acetyltransferase 2)
- Akr1d1 (aldo-keto reductase family 1, member D1)
- Angptl3 (angiopoietin-like 3)
- Aplp2 (amyloid beta precursor like protein 2)
- Apoa1 (apolipoprotein A1)
- Apoa2 (apolipoprotein A2)
- Apoa4 (apolipoprotein A4)
- Apoa5 (apolipoprotein A5)
- Apob (apolipoprotein B)
- Apoc1 (apolipoprotein C1)
- Apoc3 (apolipoprotein C3)
- Apoe (apolipoprotein E)
- Apof (apolipoprotein F)
- App (amyloid beta precursor protein)
- Cat (catalase)
- Ccdc3 (coiled-coil domain containing 3)
- Ces1d (carboxylesterase 1D)
- Cftr (CF transmembrane conductance regulator)
- Ch25h (cholesterol 25-hydroxylase)
- Cln6 (CLN6, transmembrane ER protein)
- Cln8 (CLN8, transmembrane ER and ERGIC protein)
- Cnpy4 (canopy FGF signaling regulator 4)
- Cyp11a1 (cytochrome P450, family 11, subfamily a, polypeptide 1)
- Cyp11b1 (cytochrome P450, family 11, subfamily b, polypeptide 1)
- Cyp11b2 (cytochrome P450, family 11, subfamily b, polypeptide 2)
- Cyp1a2 (cytochrome P450, family 1, subfamily a, polypeptide 2)
- Cyp27a1 (cytochrome P450, family 27, subfamily a, polypeptide 1)
- Cyp46a1 (cytochrome P450, family 46, subfamily a, polypeptide 1)
- Cyp51 (cytochrome P450, family 51)
- Cyp7a1 (cytochrome P450 family 7 subfamily A member 1)
- Cyp7b1 (cytochrome P450 family 7 subfamily B member 1)
- Dhcr7 (7-dehydrocholesterol reductase)
- Errfi1 (ERBB receptor feedback inhibitor 1)
- Fabp1 (fatty acid binding protein 1)
- Fdft1 (farnesyl diphosphate farnesyl transferase 1)
- Fdps (farnesyl diphosphate synthase)
- Fdx1 (ferredoxin 1)
- Fdxr (ferredoxin reductase)
- Fech (ferrochelatase)
- Fgl1 (fibrinogen-like 1)
- G6pd (glucose-6-phosphate dehydrogenase)
- Gba1 (glucosylceramidase beta 1)
- Gba2 (glucosylceramidase beta 2)
- Gpr146 (G protein-coupled receptor 146)
- Hmgcr (3-hydroxy-3-methylglutaryl-CoA reductase)
- Hmgcs1 (3-hydroxy-3-methylglutaryl-CoA synthase 1)
- Hnf1a (HNF1 homeobox A)
- Hsd17b7 (hydroxysteroid (17-beta) dehydrogenase 7)
- Hsd3b7 (hydroxy-delta-5-steroid dehydrogenase, 3 beta- and steroid delta-isomerase 7)
- Idi1 (isopentenyl-diphosphate delta isomerase 1)
- Il4 (interleukin 4)
- Insig1 (insulin induced gene 1)
- Insig2 (insulin induced gene 2)
- Lbr (lamin B receptor)
- Lcat (lecithin cholesterol acyltransferase)
- Ldlr (low density lipoprotein receptor)
- Lep (leptin)
- Lepr (leptin receptor)
- Lipc (lipase C, hepatic type)
- Lipe (lipase E, hormone sensitive type)
- LOC120102490 (insulin-induced gene 1 protein-like)
- Lrp1 (LDL receptor related protein 1)
- Lrp5 (LDL receptor related protein 5)
- Msmo1 (methylsterol monooxygenase 1)
- Mttp (microsomal triglyceride transfer protein)
- Mvd (mevalonate diphosphate decarboxylase)
- Npc1l1 (NPC1 like intracellular cholesterol transporter 1)
- Nsdhl (NAD(P) dependent 3-beta-hydroxysteroid dehydrogenase NSDHL)
- Pcsk9 (proprotein convertase subtilisin/kexin type 9)
- Pctp (phosphatidylcholine transfer protein)
- Pip4p1 (phosphatidylinositol-4,5-bisphosphate 4-phosphatase 1)
- Pmp22 (peripheral myelin protein 22)
- Pmvk (phosphomevalonate kinase)
- Pon1 (paraoxonase 1)
- Sc5d (sterol-C5-desaturase)
- Scap (SREBF chaperone)
- Scarb1 (scavenger receptor class B, member 1)
- Scp2 (sterol carrier protein 2)
- Smpd1 (sphingomyelin phosphodiesterase 1)
- Soat1 (sterol O-acyltransferase 1)
- Soat2 (sterol O-acyltransferase 2)
- Spatc1l (spermatogenesis and centriole associated 1-like)
- Srebf1 (sterol regulatory element binding transcription factor 1)
- Star (steroidogenic acute regulatory protein)
- Sult1c3 (sulfotransferase family 1C member 3)
- Sult2a1 (sulfotransferase family 2A member 1)
- Sult2b1 (sulfotransferase family 2B member 1)
- Tm7sf2 (transmembrane 7 superfamily member 2)
- Tnfsf4 (TNF superfamily member 4)
- Tsku (tsukushi, small leucine rich proteoglycan)
